Gene set: UW228
Species: Homo sapiens
Database: Enrichr library DepMap WG CRISPR Screens Broad CellLines 2019
Set type: genes whose CRISPR knockout reduces the fitness of a cancer cell line
Resource: https://depmap.org/

Genes (274):
AAAS, ABCC6, ABCG1, ACAP1, ACD, ACOT12, ACSL3, ACTR3, ACTR5, ADAM11, ADAT3, ALG6, ALG8, ANKRD11, APC, ARF1, ARMH1, ARPC2, ATP6V0D1, ATXN10, BCAN, BCCIP, BET1, BLTP2, BOLA2,
BRAT1, BRD2, BRD8, BTAF1, BTF3, C19orf25, C2orf68, C3orf38, C6orf15, CACNA1G, CAMLG, CCDC137, CCDC144A, CCR2, CDC25B, CDIN1, CDKL2, CDRT15P3, CENPP, CEP97, CEPT1, CHLSN, CHTOP, CIRSR, CKS1B,
CNEP1R1, CNIH1, COG6, COIL, COP1, COPS9, COX11, CS, CTBP2, CTC1, CTDNEP1, CYFIP1, DAXX, DDA1, DDI2, DERL2, DET1, DHX35, DNAJA1, DPPA5, DROSHA, DUSP10, E2F3, EAF1, EAPP,
EEF1E1, EGLN1, EIF3J, EIF5AL1, ELMO2, ELOVL1, ELP4, EPC1, EPC2, EPS8L3, ESCO2, EXT1, FAAP20, FANCF, FBXL18, FOXM1, FRG2C, FSAF1, GABPB1, GET4, GGT1, GLRX3, GOLGA6L10, GOLGA6L6, GOLGA8N,
GOLT1B, GPATCH1, GPHRA, GPI, GPR61, GPS2, GTF2H2, GTF3C3, H2BC18, H2BC21, HDAC7, HNRNPCL1, HS6ST1, IGSF3, INTS12, IPO5, ITGAV, ITGB5, KCNA10, KCNJ12, KCNK4, KCTD10, KDF1, KIF20A, KIFC1,
KLF7, KPNA6, KRT17, KRT18, LAMTOR1, LARP1, LEMD2, LENG1, LEO1, LIN52, LINC02875, LRRC37A, LSM10, MAFG, MAP3K7, MCRS1, METTL25, MEX3A, MON2, MRPL37, MRPL51, MTRNR2L1, NAGLU, NDUFAF1, NDUFS3,
NFE2L1, NR0B2, NRAS, NSUN4, ODR4, OGFR, OR4N2, OSBP, OVCA2, PAGR1, PALB2, PARN, PDCL, PEF1, PFDN4, PGBDF, PGCKA1, PI4KB, PNISR, POC1A, POLR1G, PRAM1, PRAMEF5, PRKAR1A, PSAT1,
PSME2, PTMA, PTTG1, PXN, RAB7A, RAC3, RBM23, RBM4, RBSN, RDH10, RFC1, RHEB, RNASEH2A, RNF123, RPP25L, RREB1, SAMD4A, SAR1A, SCAF4, SDHAF1, SEC23IP, SET, SETD5, SGPP1, SLBP,
SLC2A1, SLC35B2, SLC4A5, SLF1, SMAGP, SMARCA5, SMCHD1, SMUG1, SMURF2, SNRPB2, SOS1, SP2, SPAG9, SPDYE1, SPTLC2, SPTSSA, SRD5A3, SSB, ST13, STN1, STXBP3, SUDS3, SYT15, SYVN1, SZT2,
TAF12, TAF1A, TAF4, TBC1D29P, TBL1XR1, TDP2, TEFM, TEPSIN, TIGD1, TIPRL, TLK2, TMED10, TMEM240, TNS2, TOMM70, TRAPPC2L, TRIM49C, TRMT10C, TRMT6, TRMT61A, TRNP1, TUBA4A, TVP23C, TWF1, UBALD1,
UBE2G2, UBE2O, UBE2Q1, UBE2T, UFC1, UFSP2, USH1G, USP17L5, VCL, VPS37C, VPS45, VPS52, VPS54, VPS72, WASHC3, WDR48, WRAP53, XRCC4, XYLT2, ZC3H10, ZDHHC16, ZFP36L1, ZNF335, ZZZ3
